Heart Valve Diseases
Homo sapiens, Comparative Toxicogenomics Database

Identifier: MESH:D006349

Marker or mechanism genes (28):
- ADAMTS19 (ADAM metallopeptidase with thrombospondin type 1 motif 19): PMID 31844321
- ADAMTSL2 (ADAMTS like 2): PMID 18677313
- BGLAP (bone gamma-carboxyglutamate protein): PMID 21335463
- C6 (complement C6): PMID 21335463
- CASP3 (caspase 3): PMID 21335463
- CCL2 (C-C motif chemokine ligand 2): PMID 21335463
- CCL6: PMID 21335463
- COL18A1 (collagen type XVIII alpha 1 chain): PMID 21335463
- COL1A1 (collagen type I alpha 1 chain): PMID 21335463
- COL1A2 (collagen type I alpha 2 chain): PMID 15077201
- FCGR1A (Fc gamma receptor Ia): PMID 21335463
- FGFR1 (fibroblast growth factor receptor 1): PMID 30008375
- HTR2B (5-hydroxytryptamine receptor 2B): PMID 10617681, 11104741, 16141947, 19505264
- IL18 (interleukin 18): PMID 21335463
- IL1B (interleukin 1 beta): PMID 21335463
- ITGB2 (integrin subunit beta 2): PMID 21335463
- JAK2 (Janus kinase 2): PMID 21335463
- LCN2 (lipocalin 2): PMID 21335463
- LSP1 (lymphocyte specific protein 1): PMID 21335463
- LY86 (lymphocyte antigen 86): PMID 21335463
- NOTCH1 (notch receptor 1): PMID 22110751
- PCDHA9 (protocadherin alpha 9): PMID 28530678
- PTPN6 (protein tyrosine phosphatase non-receptor type 6): PMID 21335463
- PYCARD (PYD and CARD domain containing): PMID 21335463
- RIPK3 (receptor interacting serine/threonine kinase 3): PMID 21335463
- SPN (sialophorin): PMID 21335463
- SPP1 (secreted phosphoprotein 1): PMID 21335463
- TIMP1 (TIMP metallopeptidase inhibitor 1): PMID 21335463
